Organism: Homo sapiens
Source: GenCC gene-disease validity submissions

Genes (1):
- PLEKHM1 (pleckstrin homology and RUN domain containing M1): limited (autosomal dominant, Ambry Genetics); limited (autosomal dominant, ClinGen) PMID:17997709 PMID:27291868; limited (unknown, Labcorp Genetics (formerly Invitae)) PMID:17404618 PMID:17997709; strong (autosomal dominant, PanelApp Australia) PMID:17404618 PMID:17997709

Disease: osteopetrosis, autosomal dominant 3
Identifier: MONDO:0020848
